Organism: Homo sapiens
Source: Harmonizome dataset TargetScan Predicted Nonconserved microRNA Targets
Set type: microRNA
Association: target gene-microRNA associations predicted using nonconserved miRNA seed sequences
Measurement: association by computational motif search

Genes (486):
UTRN, PTGER3, PARP15, MAP1LC3B2, ZNF140, SOD1, ZBTB1, ZNF215, NUDT9, ETFA, PPA2, PALS2, HJV, CERT1, PEX1, AFP, ATP2B3, PRSS35, IFNW1, OSTC, TPRKB, LIAS, ITM2B, OGDHL, HGF,
AKR1B15, TENT5D, DCBLD2, MEGF11, CCNA2, AKR1B10, TMEM150C, MACO1, RBFA, HSPA13, RFC5, ALG12, HTRA2, GLRB, DNAJC25-GNG10, OTOGL, PIP4P2, PCDHGA8, PKIB, NIPSNAP2, GLI1, HTR2C, ZNF813, FCF1, GPATCH11,
KLK7, ILDR1, NEBL, RAB26, OAS3, SLC25A43, RGS5, RUFY4, SCEL, SPMIP4, BMP8A, ATPSCKMT, SLC22A10, ADH1A, HEATR1, MARCHF8, H2BC21, GNG10, NXPH1, SPATA12, CCNDBP1, RFX5, UTP14C, RPL28, ZNF677,
GNGT2, ARK2N, FAM184B, FAM107A, SPARC, IFI44, ADI1, DCAF17, GMNC, TTLL13, ANK3, C1QTNF3, S100A7A, ANKRD16, SGK3, C8orf44-SGK3, WDR20, SGO1, NRG1, UNC13C, PALMD, PAAF1, STN1, CELF1, CHML,
CYP7A1, HEATR5B, MMUT, TLX1NB, TANC1, CRISP2, JMJD7-PLA2G4B, COL8A2, ATP5MG, UBR2, CFHR5, MTMR4, C12orf76, SNRPB2, SHISA3, ACVR2A, EID2, PLA2G4B, PPARGC1B, VNN1, TMEM207, HACE1, EPHA3, KLHDC2, PTPN13,
CNNM2, ABCC6, NR5A2, HOOK3, BEND7, PCDHB13, SLC26A4, PUS10, PRKN, KLHL36, INPP4B, SLC35B2, KMT2C, LINC02872, CCDC144A, CDH19, DOCK8, PANX1, LSM1, HERC4, LCN10, KCNK17, ADH5, FBXO47, NF1,
ATXN7, TSPAN5, CRISP3, TOMM40L, KCNK1, SPPL2B, RBM26, ALCAM, HIF1A, SOX7, SHISA9, SPINT2, MAP4K3, ANXA7, SLC5A9, XRN1, SYK, SLC2A13, NOCT, MAGI2, LONRF3, WDR91, SECISBP2L, RPL36A, TRAT1,
RIF1, NTN4, PROS1, RIMS1, PRDX6, F2RL2, SBSPON, YAF2, PPIP5K1, CASTOR3P, KCTD6, KCNA7, SLC25A30, CHRNA10, B3GALNT2, POLK, VCL, PGCKA1, ACACA, IGF2BP3, GOLGA6L10, CALD1, ADAM28, TSBP1, SAP30BP,
DEGS1, SLC14A1, ZNF708, MTR, EFHC2, RAB2B, LSS, PPP3CA, ZNF681, B4GALT5, ADAM17, DYNC1I2, CHRNA5, PLN, MET, LIMA1, TUBB2B, SREK1IP1, APOF, ZNF519, XKR5, ZNF75A, RIMS2, ATE1, GPX3,
RBMX, RAB9B, ATP2A2, SCAMP1, SV2B, RNF181, GATAD2A, E2F6, PRELID2, ZSCAN25, ZIM3, STRIP2, ADGRL4, TOX4, FKBP11, TRPC5, SLFN5, BCLAF1, DNAJB2, GBP6, PABPC5, UVSSA, CABLES1, WDCP, GINS3,
SLC19A4P, ASAH1, AMER1, ASIC2, GDF5, CRADD, ERMAP, PRSS56, RSPO3, SUPT16H, RAB18, VAT1L, SLC35D3, ANKDD1A, C19orf38, DUXA, TANGO6, PDE4C, VPS13A, PKP2, NUCKS1, ZNF100, NCKIPSD, ZNF43, PCSK6,
POC1B, ZNF528, ARSJ, SEMA4C, WNT16, GART, CD53, KLHL7, APOBEC3G, PCP4L1, MSTN, STX11, KCNJ13, SOWAHD, DCP2, SSBP2, REEP3, MTCL1, CXCR1, AFF3, LONRF1, POLE3, MINDY3, OTOP2, PTPRD,
ZNF2, RASSF4, TMEM242, ZFAND1, ATP6V1G3, CLEC3A, ALKBH8, CECR2, PSMA2, PPP1R9A, CUTC, ZSCAN18, TXNRD3, SOAT2, ZBTB8B, TMEM181, CD2AP, OMA1, PPM1A, YIPF4, SPIDR, CASQ2, NUBPL, GIMAP2, ALG2,
OGN, SYNPO2, CRNKL1, SAV1, CORO7, SURF6, MACIR, TAGAP, DPPA3, CPSF6, TNIP1, FGF2, DZIP1, SUGP2, METTL16, TMEM41B, ZYG11B, TXK, FAM111A, ESCO2, C2CD5, STX18, TIFA, OPA1, KTI12,
SNX21, RALGPS1, ENY2, RSU1, PPM1K, SEC61A2, SLC7A7, AMIGO2, ZNF711, SDHC, PTPN2, ADA2, PMP2, HS3ST5, SNRNP25, PGM2, RASGRP1, WDR11, ZNF397, RHBDL3, RPAP3, DIRAS2, ADARB1, ZSWIM5, RGS21,
SLF2, PRR15, NLRP1, SIGMAR1, MYO6, ZNF257, BBX, VWA5A, KIDINS220, CDADC1, SMU1, TMEM106B, KCNA4, TPP2, LOC100506688, GON4L, UHRF1, POLDIP2, ZGPAT, CCDC7, GINS1, SMNDC1, SLC17A6, TNS3, RNF13,
NALF1, HLF, RRAGD, MUC22, ZNF780B, ZMAT3, TRIO, IL17RD, LSM14A, NEXMIF, ERN1, ARSB, ANKRD26, SCARB2, FTSJ1, USP25, ILRUN, CNOT10, ULK1, EHF, GBP7, TNFRSF9, PLSCR1, SLC30A3, VTA1,
TCTN2, AZGP1, ERG, ANO3, ANO5, P2RX5, WWOX, SIX4, ADAM2, CCBE1, UPK1B, ADAM20, SLCO1B1, RIGI, PAK6-AS1, OAF, CCDC191, HMGA2, PDE8B, ACAD9, TXNDC16, NMUR1, PCDHA9, GALNT15, ACOT7,
BNIP3L, COX11, WDFY2, LMBR1, PDP1, OR9Q1, SEL1L3, GZF1, FAM81A, ALG1, SGK1, GOLGA8A, ADIG, PSMB6, GOLGA6L9, KIT, CXXC5, PLAAT3, CHST10, ANTXR2, SZT2, FHDC1, JAKMIP3, LYRM7, SIK3,
CBX3, AVL9, HMBOX1, ENTPD5, CNIH3, ZNF407, LUZP1, VEPH1, C6orf62, TRAPPC8, DMRT3

Set: hsa-miR-4679
Link: http://www.targetscan.org/cgi-bin/targetscan/vert_70/targetscan.cgi?mirg=hsa-miR-4679
